Transcription factor: ATMIN (ATM interactor)
Species: Homo sapiens
Database: ChEA3 tissue library, pancreas
Content: genes co-expressed with the factor in samples of this tissue

Co-expressed genes (300):
BPNT2, FRS2, ARCN1, FHIP2A, ZBTB6, PAFAH1B1, ECPAS, PDZD8, BRAF, UBE2D3, PRDM4, USP38, ZRANB1, ARPP19, BLTP3B, RAB11FIP2, UBR3, SEC24D, XPR1, SELENOI, SMAD4, ZFP28, DENND6A, SCAF8, GOLGA5,
CSDE1, UBE2J1, PTBP3, CAPN7, EPC2, UFL1, CIPC, SSR1, MAP3K2, RPS6KA3, SAMTOR, ATF6, FOXJ3, API5, ZMYND11, UBQLN1, TNKS2, KLHDC10, MID2, ZNF510, IL6ST, GPRASP3, GOLM2, FBXO30, MACO1,
XPO4, MFSD6, ZC3H12C, PTPN11, ZNF24, EAF1, LIG4, RNF6, WAC, GTF3C4, MAP2, SLC71A1, SMAD5, TOX, CUL3, RAB39B, NCKAP1, ZNF398, GABRB3, CLGN, BAG5, VPS54, ZFR, POLR2B, G3BP2,
HIPK1, TAB2, AP1G1, ATG2B, SOS2, MFAP3, SLC25A46, LEMD3, AGFG1, ZNF664, SLC23A2, SNX25, ZIK1, ZFYVE9, AFTPH, ZNF134, SUCO, FAM169A, ANKRD13C, MTMR6, ARHGEF12, AFF4, DNAJC3, FEM1B, TNKS,
NR1D2, TMED7, KIAA0232, CNOT7, LPGAT1, IDS, GSK3B, DCTN4, HIPK3, VEZF1, COPB1, HLF, MYO1B, PJA2, TMEM167B, SS18, UBL3, EFL1, NAA30, LONRF2, PPP6C, YTHDF3, THUMPD3, ITCH, SLC30A9,
ATXN1L, USP34, SMARCE1, TMED8, AFF1, AKAP11, RAVER2, CCDC47, SPAST, FYTTD1, SOCS5, TMX4, CCDC6, SPIRE1, TMEM200A, IPPK, DPP8, EOGT, CDS2, RCAN3, TRAF6, SLC31A1, ELL2, PLPP6, RAB22A,
SEC24B, ZNF639, ATP6V1B2, CCNY, RAD23B, FBXO21, SNX13, LATS1, LZTFL1, RELCH, UNC119B, PCM1, BLTP1, HNRNPH2, RAB3GAP1, IFT70A, NR3C2, TMEM170B, SIK3, PLEKHF2, CPEB4, RBM12, IPMK, SPOPL, WDR47,
ZKSCAN2, RANBP6, FBXL5, THAP5, ANKEF1, BRAP, MED13, TBK1, ANKRD18EP, TMED2, ATAD1, CEP120, KCND3, GDAP1, KLF11, DNAJB14, PRRC1, ZXDA, CHUK, STAM2, SYT11, MTMR3, GPRASP2, DCAF10, MINAR1,
RANBP2, OTUD4, PITRM1, CCNT1, SETBP1, RIMOC1, ZNF197, DHX40, SETD7, PUM2, C2orf69, LRRC4, COG3, ARL8B, TAPT1, EPM2AIP1, ENSA, SERINC1, RAPH1, RTL6, NECAP1, CYLD, DHX9, ZNF800, APC,
SPIN1, DNAJC6, DMXL1, DNAJC27, FAM135B, TOP2B, BBS12, MOAP1, LSM14A, WAPL, DDX1, SLC39A9, TMEM178B, TBC1D9, ZXDB, GNA13, TRAPPC8, PNMA8A, PELI2, CLTC, ZNF658B, SOCS4, CSNK1G1, PP2D1, CYB5D1,
ENPP2, SMU1, PEX5, EIF4B, MCM9, ENPP4, FBXW11, MIGA1, TUNAR, AMIGO1, TENT4B, PRKAR1A, NRCAM, CMTM4, KCTD18, ZNF507, MAPK8, PPM1A, PEG3, FNIP2, STXBP5L, FMN2, NAP1L2, RNF180, HERPUD2,
KIAA1143, FBXO33, TM9SF2, TMOD1, SNX30, TBC1D15, RNF150, MAPK6, DYRK2, ZNF175, EFCAB14, CREB3L2, COG6, FOXO1, KBTBD4, KLHL15, PPP2CB, SLC7A2, SEPTIN3, SAMD5, RPRD1A, TSNAX, DYNLL2, ATE1, ZFP3
